Transcription factor: DOF2.4 (AT2G37590)
Organism: Arabidopsis thaliana
Source: AGRIS AtRegNet (part 4 of 5)

DAP-seq targets, PMID 27203113, continued:
AT5G10278, AT5G10290, AT5G10310, AT5G10350, AT5G10455, AT5G10504, AT5G10560, AT5G10570, AT5G10580, AT5G10625, AT5G10650, AT5G10710, AT5G10750, AT5G10820, AT5G10890, AT5G10950, AT5G10970, AT5G10980, AT5G11020, AT5G11070, AT5G11080, AT5G11130, AT5G11140, AT5G11220, AT5G11360,
AT5G11410, AT5G11460, AT5G11470, AT5G11475, AT5G11560, AT5G11660, AT5G11750, AT5G11760, AT5G11780, AT5G11840, AT5G11850, AT5G11870, AT5G11910, AT5G11960, AT5G11970, AT5G11990, AT5G12050, AT5G12060, AT5G12085, AT5G12150, AT5G12190, AT5G12220, AT5G12310, AT5G12360, AT5G12410,
AT5G12420, AT5G12450, AT5G12460, AT5G12890, AT5G12900, AT5G12910, AT5G12930, AT5G12970, AT5G13090, AT5G13140, AT5G13181, AT5G13225, AT5G13240, AT5G13250, AT5G13370, AT5G13410, AT5G13560, AT5G13590, AT5G13620, AT5G13760, AT5G13770, AT5G13880, AT5G14011, AT5G14030, AT5G14090,
AT5G14210, AT5G14230, AT5G14360, AT5G14370, AT5G14390, AT5G14410, AT5G14480, AT5G14495, AT5G14500, AT5G14530, AT5G14580, AT5G14610, AT5G14690, AT5G14700, AT5G14710, AT5G14720, AT5G14790, AT5G14880, AT5G14890, AT5G14900, AT5G14920, AT5G14940, AT5G14970, AT5G15010, AT5G15030,
AT5G15070, AT5G15120, AT5G15140, AT5G15190, AT5G15200, AT5G15254, AT5G15265, AT5G15300, AT5G15400, AT5G15560, AT5G15640, AT5G15660, AT5G15670, AT5G15680, AT5G15700, AT5G15725, AT5G15740, AT5G15750, AT5G15790, AT5G15802, AT5G15845, AT5G15940, AT5G15950, AT5G15990, AT5G16010,
AT5G16030, AT5G16110, AT5G16200, AT5G16230, AT5G16240, AT5G16280, AT5G16286, AT5G16360, AT5G16420, AT5G16450, AT5G16470, AT5G16500, AT5G16520, AT5G16550, AT5G16567, AT5G16590, AT5G16610, AT5G16660, AT5G16680, AT5G16700, AT5G16720, AT5G16740, AT5G16800, AT5G16880, AT5G17070,
AT5G17073, AT5G17080, AT5G17190, AT5G17233, AT5G17270, AT5G17340, AT5G17410, AT5G17440, AT5G17460, AT5G17470, AT5G17560, AT5G17570, AT5G17600, AT5G17700, AT5G17730, AT5G17760, AT5G17795, AT5G17820, AT5G17830, AT5G17840, AT5G17847, AT5G17850, AT5G17900, AT5G17960, AT5G17980,
AT5G18005, AT5G18065, AT5G18130, AT5G18150, AT5G18160, AT5G18190, AT5G18220, AT5G18230, AT5G18250, AT5G18260, AT5G18310, AT5G18320, AT5G18340, AT5G18400, AT5G18420, AT5G18460, AT5G18500, AT5G18540, AT5G18550, AT5G18590, AT5G18600, AT5G18650, AT5G18710, AT5G18720, AT5G18755,
AT5G18770, AT5G18840, AT5G18920, AT5G18950, AT5G18980, AT5G18990, AT5G19060, AT5G19090, AT5G19095, AT5G19100, AT5G19120, AT5G19130, AT5G19165, AT5G19172, AT5G19175, AT5G19250, AT5G19257, AT5G19315, AT5G19440, AT5G19480, AT5G19485, AT5G19700, AT5G19720, AT5G19740, AT5G19875,
AT5G19880, AT5G19900, AT5G19960, AT5G20045, AT5G20080, AT5G20100, AT5G20110, AT5G20120, AT5G20225, AT5G20260, AT5G20370, AT5G20440, AT5G20460, AT5G20500, AT5G20580, AT5G20600, AT5G20610, AT5G20670, AT5G20700, AT5G20760, AT5G20780, AT5G20810, AT5G20820, AT5G20840, AT5G20860,
AT5G20885, AT5G20940, AT5G21030, AT5G21090, AT5G21100, AT5G21105, AT5G21110, AT5G21222, AT5G21280, AT5G21535, AT5G21910, AT5G21940, AT5G21950, AT5G21970, AT5G22080, AT5G22090, AT5G22100, AT5G22140, AT5G22150, AT5G22160, AT5G22210, AT5G22310, AT5G22340, AT5G22390, AT5G22400,
AT5G22430, AT5G22440, AT5G22470, AT5G22490, AT5G22530, AT5G22545, AT5G22550, AT5G22555, AT5G22560, AT5G22580, AT5G22600, AT5G22620, AT5G22720, AT5G22730, AT5G22760, AT5G22780, AT5G22850, AT5G22860, AT5G22930, AT5G22970, AT5G22990, AT5G23027, AT5G23110, AT5G23130, AT5G23160,
AT5G23170, AT5G23180, AT5G23212, AT5G23235, AT5G23240, AT5G23250, AT5G23280, AT5G23340, AT5G23350, AT5G23360, AT5G23370, AT5G23380, AT5G23390, AT5G23400, AT5G23405, AT5G23430, AT5G23460, AT5G23480, AT5G23510, AT5G23665, AT5G23680, AT5G23700, AT5G23760, AT5G23830, AT5G23850,
AT5G23890, AT5G23908, AT5G23910, AT5G23920, AT5G23989, AT5G24000, AT5G24070, AT5G24130, AT5G24155, AT5G24165, AT5G24190, AT5G24200, AT5G24210, AT5G24220, AT5G24230, AT5G24250, AT5G24260, AT5G24313, AT5G24316, AT5G24320, AT5G24390, AT5G24430, AT5G24460, AT5G24570, AT5G24580,
AT5G24600, AT5G24620, AT5G24680, AT5G24690, AT5G24740, AT5G24750, AT5G24760, AT5G24840, AT5G24870, AT5G24890, AT5G24940, AT5G24990, AT5G25050, AT5G25102, AT5G25170, AT5G25210, AT5G25240, AT5G25265, AT5G25270, AT5G25280, AT5G25290, AT5G25310, AT5G25360, AT5G25410, AT5G25415,
AT5G25440, AT5G25475, AT5G25490, AT5G25500, AT5G25530, AT5G25590, AT5G25615, AT5G25625, AT5G25757, AT5G25770, AT5G25800, AT5G25820, AT5G25840, AT5G25960, AT5G26080, AT5G26090, AT5G26220, AT5G26233, AT5G26262, AT5G26280, AT5G26286, AT5G26290, AT5G26300, AT5G26320, AT5G26330,
AT5G26610, AT5G26620, AT5G26622, AT5G26630, AT5G26670, AT5G26673, AT5G26680, AT5G26710, AT5G26730, AT5G26731, AT5G26740, AT5G26770, AT5G26790, AT5G26800, AT5G26810, AT5G26840, AT5G26848, AT5G26912, AT5G27220, AT5G27238, AT5G27370, AT5G27530, AT5G27550, AT5G27603, AT5G27606,
AT5G27690, AT5G27700, AT5G27705, AT5G27750, AT5G27800, AT5G27820, AT5G27850, AT5G27860, AT5G27880, AT5G27885, AT5G27900, AT5G27902, AT5G27930, AT5G27970, AT5G28000, AT5G28010, AT5G28040, AT5G28052, AT5G28060, AT5G28140, AT5G28145, AT5G28160, AT5G28170, AT5G28176, AT5G28190,
AT5G28200, AT5G28225, AT5G28237, AT5G28250, AT5G28253, AT5G28260, AT5G28280, AT5G28285, AT5G28300, AT5G28400, AT5G28450, AT5G28463, AT5G28465, AT5G28469, AT5G28470, AT5G28487, AT5G28491, AT5G28497, AT5G28500, AT5G28515, AT5G28523, AT5G28524, AT5G28525, AT5G28527, AT5G28535,
AT5G28545, AT5G28560, AT5G28600, AT5G28605, AT5G28630, AT5G28642, AT5G28644, AT5G28662, AT5G28664, AT5G28671, AT5G28672, AT5G28690, AT5G28698, AT5G28700, AT5G28715, AT5G28765, AT5G28773, AT5G28785, AT5G28823, AT5G28860, AT5G28865, AT5G28880, AT5G28885, AT5G28886, AT5G28888,
AT5G28890, AT5G28894, AT5G28897, AT5G28910, AT5G28916, AT5G28927, AT5G28950, AT5G28970, AT5G29015, AT5G29026, AT5G29029, AT5G29031, AT5G29033, AT5G29054, AT5G29058, AT5G29550, AT5G29613, AT5G29624, AT5G29635, AT5G29807, AT5G29890, AT5G30060, AT5G30584, AT5G31302, AT5G31412,
AT5G31804, AT5G32037, AT5G32410, AT5G32450, AT5G32470, AT5G32569, AT5G32605, AT5G32616, AT5G32654, AT5G32678, AT5G32690, AT5G32702, AT5G33070, AT5G33075, AT5G33253, AT5G33270, AT5G33280, AT5G33285, AT5G33315, AT5G33330, AT5G33360, AT5G33365, AT5G33370, AT5G33402, AT5G33405,
AT5G33410, AT5G33421, AT5G33432, AT5G33624, AT5G34431, AT5G34828, AT5G34840, AT5G34847, AT5G34849, AT5G34852, AT5G34854, AT5G34858, AT5G34867, AT5G34871, AT5G34880, AT5G34920, AT5G34925, AT5G34930, AT5G34945, AT5G35100, AT5G35110, AT5G35118, AT5G35160, AT5G35207, AT5G35280,
AT5G35339, AT5G35341, AT5G35400, AT5G35413, AT5G35416, AT5G35420, AT5G35425, AT5G35430, AT5G35460, AT5G35475, AT5G35495, AT5G35525, AT5G35526, AT5G35540, AT5G35560, AT5G35580, AT5G35601, AT5G35605, AT5G35610, AT5G35688, AT5G35698, AT5G35720, AT5G35732, AT5G35736, AT5G35753,
AT5G35760, AT5G35796, AT5G35800, AT5G35810, AT5G35860, AT5G35880, AT5G35910, AT5G35912, AT5G35930, AT5G35932, AT5G35935, AT5G35945, AT5G35950, AT5G35960, AT5G35965, AT5G36001, AT5G36015, AT5G36080, AT5G36090, AT5G36160, AT5G36190, AT5G36200, AT5G36223, AT5G36226, AT5G36240,
AT5G36260, AT5G36270, AT5G36290, AT5G36296, AT5G36297, AT5G36300, AT5G36903, AT5G36925, AT5G36937, AT5G36960, AT5G36990, AT5G37017, AT5G37072, AT5G37130, AT5G37140, AT5G37160, AT5G37200, AT5G37240, AT5G37250, AT5G37270, AT5G37310, AT5G37330, AT5G37340, AT5G37351, AT5G37360,
AT5G37380, AT5G37440, AT5G37445, AT5G37476, AT5G37478, AT5G37520, AT5G37530, AT5G37540, AT5G37560, AT5G37570, AT5G37710, AT5G37732, AT5G37740, AT5G37790, AT5G37795, AT5G37840, AT5G37860, AT5G37880, AT5G37900, AT5G37930, AT5G37940, AT5G37970, AT5G38000, AT5G38010, AT5G38035,
AT5G38037, AT5G38070, AT5G38080, AT5G38096, AT5G38100, AT5G38155, AT5G38160, AT5G38170, AT5G38195, AT5G38200, AT5G38210, AT5G38212, AT5G38230, AT5G38270, AT5G38275, AT5G38300, AT5G38310, AT5G38340, AT5G38350, AT5G38393, AT5G38396, AT5G38440, AT5G38460, AT5G38510, AT5G38540,
AT5G38550, AT5G38570, AT5G38650, AT5G38690, AT5G38760, AT5G38780, AT5G38790, AT5G38820, AT5G38840, AT5G38895, AT5G38960, AT5G38975, AT5G38980, AT5G39090, AT5G39205, AT5G39230, AT5G39240, AT5G39245, AT5G39250, AT5G39380, AT5G39410, AT5G39430, AT5G39471, AT5G39473, AT5G39480,
AT5G39520, AT5G39532, AT5G39581, AT5G39770, AT5G39785, AT5G39850, AT5G39865, AT5G39870, AT5G39880, AT5G39910, AT5G39980, AT5G40000, AT5G40020, AT5G40040, AT5G40060, AT5G40130, AT5G40140, AT5G40150, AT5G40155, AT5G40250, AT5G40270, AT5G40290, AT5G40300, AT5G40316, AT5G40348,
AT5G40450, AT5G40460, AT5G40470, AT5G40540, AT5G40600, AT5G40620, AT5G40630, AT5G40640, AT5G40680, AT5G40690, AT5G40710, AT5G40720, AT5G40750, AT5G40810, AT5G40860, AT5G40910, AT5G40920, AT5G40960, AT5G40970, AT5G40980, AT5G41030, AT5G41060, AT5G41100, AT5G41110, AT5G41120,
AT5G41130, AT5G41140, AT5G41180, AT5G41190, AT5G41290, AT5G41310, AT5G41380, AT5G41400, AT5G41401, AT5G41420, AT5G41450, AT5G41470, AT5G41540, AT5G41580, AT5G41605, AT5G41620, AT5G41640, AT5G41685, AT5G41710, AT5G41720, AT5G41740, AT5G41750, AT5G41760, AT5G41780, AT5G41940,
AT5G41960, AT5G41970, AT5G42053, AT5G42146, AT5G42190, AT5G42200, AT5G42203, AT5G42210, AT5G42232, AT5G42235, AT5G42250, AT5G42265, AT5G42360, AT5G42370, AT5G42405, AT5G42420, AT5G42430, AT5G42470, AT5G42504, AT5G42560, AT5G42570, AT5G42610, AT5G42620, AT5G42635, AT5G42640,
AT5G42655, AT5G42660, AT5G42677, AT5G42680, AT5G42720, AT5G42730, AT5G42825, AT5G42840, AT5G42860, AT5G42895, AT5G42905, AT5G42930, AT5G42940, AT5G42950, AT5G42965, AT5G43000, AT5G43066, AT5G43150, AT5G43200, AT5G43210, AT5G43240, AT5G43390, AT5G43410, AT5G43420, AT5G43535,
AT5G43620, AT5G43680, AT5G43695, AT5G43745, AT5G43790, AT5G43800, AT5G43870, AT5G43910, AT5G43960, AT5G44005, AT5G44060, AT5G44065, AT5G44080, AT5G44090, AT5G44150, AT5G44170, AT5G44220, AT5G44260, AT5G44270, AT5G44300, AT5G44306, AT5G44320, AT5G44350, AT5G44400, AT5G44416,
AT5G44418, AT5G44470, AT5G44490, AT5G44500, AT5G44520, AT5G44530, AT5G44550, AT5G44565, AT5G44568, AT5G44570, AT5G44572, AT5G44574, AT5G44578, AT5G44580, AT5G44582, AT5G44585, AT5G44600, AT5G44630, AT5G44660, AT5G44680, AT5G44705, AT5G44720, AT5G44730, AT5G44770, AT5G44820,
AT5G44894, AT5G44910, AT5G44940, AT5G44960, AT5G44973, AT5G45000, AT5G45030, AT5G45095, AT5G45113, AT5G45120, AT5G45170, AT5G45190, AT5G45200, AT5G45210, AT5G45220, AT5G45230, AT5G45240, AT5G45275, AT5G45280, AT5G45310, AT5G45320, AT5G45350, AT5G45428, AT5G45480, AT5G45500,
AT5G45540, AT5G45560, AT5G45570, AT5G45650, AT5G45690, AT5G45700, AT5G45720, AT5G45745, AT5G45760, AT5G45790, AT5G45850, AT5G45920, AT5G45950, AT5G45973, AT5G46000, AT5G46010, AT5G46013, AT5G46025, AT5G46030, AT5G46040, AT5G46070, AT5G46080, AT5G46120, AT5G46140, AT5G46200,
AT5G46270, AT5G46295, AT5G46300, AT5G46417, AT5G46500, AT5G46530, AT5G46580, AT5G46595, AT5G46610, AT5G46620, AT5G46660, AT5G46710, AT5G46730, AT5G46770, AT5G46780, AT5G46850, AT5G46871, AT5G46874, AT5G46890, AT5G46910, AT5G46915, AT5G46970, AT5G47050, AT5G47060, AT5G47070,
AT5G47130, AT5G47150, AT5G47160, AT5G47170, AT5G47180, AT5G47210, AT5G47430, AT5G47510, AT5G47540, AT5G47550, AT5G47610, AT5G47660, AT5G47700, AT5G47730, AT5G47800, AT5G47818, AT5G47830, AT5G47860, AT5G47900, AT5G47920, AT5G47928, AT5G47940, AT5G47950, AT5G47980, AT5G48020,
AT5G48060, AT5G48110, AT5G48130, AT5G48140, AT5G48175, AT5G48200, AT5G48220, AT5G48290, AT5G48385, AT5G48460, AT5G48465, AT5G48490, AT5G48500, AT5G48510, AT5G48515, AT5G48560, AT5G48605, AT5G48610, AT5G48630, AT5G48650, AT5G48660, AT5G48675, AT5G48680, AT5G48710, AT5G48750,
AT5G48780, AT5G48790, AT5G48800, AT5G48860, AT5G48970, AT5G49015, AT5G49050, AT5G49100, AT5G49110, AT5G49120, AT5G49170, AT5G49215, AT5G49250, AT5G49260, AT5G49280, AT5G49320, AT5G49334, AT5G49350, AT5G49370, AT5G49380, AT5G49410, AT5G49430, AT5G49440, AT5G49465, AT5G49470,
AT5G49525, AT5G49530, AT5G49540, AT5G49580, AT5G49665, AT5G49680, AT5G49690, AT5G49700, AT5G49800, AT5G49840, AT5G49850, AT5G49860, AT5G49870, AT5G49900, AT5G49960, AT5G49990, AT5G50010, AT5G50011, AT5G50012, AT5G50020, AT5G50040, AT5G50050, AT5G50060, AT5G50070, AT5G50090,
AT5G50115, AT5G50120, AT5G50130, AT5G50150, AT5G50180, AT5G50190, AT5G50220, AT5G50290, AT5G50310, AT5G50330, AT5G50340, AT5G50350, AT5G50410, AT5G50420, AT5G50460, AT5G50500, AT5G50780, AT5G50801, AT5G50805, AT5G50860, AT5G50900, AT5G50915, AT5G50990, AT5G51055, AT5G51110,
AT5G51190, AT5G51195, AT5G51250, AT5G51260, AT5G51270, AT5G51320, AT5G51360, AT5G51410, AT5G51470, AT5G51490, AT5G51510, AT5G51560, AT5G51570, AT5G51590, AT5G51650, AT5G51670, AT5G51680, AT5G51770, AT5G51790, AT5G51795, AT5G51800, AT5G51812, AT5G51880, AT5G51920, AT5G51930,
AT5G52010, AT5G52020, AT5G52050, AT5G52055, AT5G52145, AT5G52270, AT5G52280, AT5G52390, AT5G52430, AT5G52495, AT5G52530, AT5G52660, AT5G52680, AT5G52700, AT5G52710, AT5G52740, AT5G52750, AT5G52760, AT5G52770, AT5G52800, AT5G52820, AT5G52840, AT5G52882, AT5G52901, AT5G52940,
AT5G52975, AT5G52990, AT5G53020, AT5G53030, AT5G53080, AT5G53090, AT5G53140, AT5G53144, AT5G53205, AT5G53410, AT5G53420, AT5G53451, AT5G53486, AT5G53500, AT5G53570, AT5G53592, AT5G53640, AT5G53680, AT5G53720, AT5G53730, AT5G53740, AT5G53750, AT5G53770, AT5G53775, AT5G53790,
AT5G53800, AT5G53830, AT5G53840, AT5G53880, AT5G53900, AT5G53910, AT5G53960, AT5G54020, AT5G54067, AT5G54090, AT5G54145, AT5G54210, AT5G54240, AT5G54300, AT5G54400, AT5G54410, AT5G54460, AT5G54569, AT5G54661, AT5G54720, AT5G54865, AT5G54950, AT5G54980, AT5G55010, AT5G55210,
AT5G55270, AT5G55380, AT5G55430, AT5G55508, AT5G55530, AT5G55550, AT5G55560, AT5G55565, AT5G55620, AT5G55650, AT5G55660, AT5G55720, AT5G55770, AT5G55800, AT5G55830, AT5G55855, AT5G55856, AT5G55860, AT5G55870, AT5G55896, AT5G55900, AT5G55950, AT5G56040, AT5G56050, AT5G56060,
AT5G56075, AT5G56100, AT5G56120, AT5G56200, AT5G56220, AT5G56240, AT5G56260, AT5G56310, AT5G56380, AT5G56430, AT5G56440, AT5G56530, AT5G56544, AT5G56570, AT5G56590, AT5G56690, AT5G56790, AT5G56810, AT5G56830, AT5G56840, AT5G56850, AT5G56865, AT5G56880, AT5G56890, AT5G56910,
AT5G56920, AT5G56960, AT5G56975, AT5G56990, AT5G57010, AT5G57035, AT5G57040, AT5G57060, AT5G57070, AT5G57100, AT5G57123, AT5G57126, AT5G57130, AT5G57150, AT5G57181, AT5G57210, AT5G57330, AT5G57340, AT5G57391, AT5G57400, AT5G57410, AT5G57480, AT5G57500, AT5G57510, AT5G57580,
AT5G57610, AT5G57625, AT5G57655, AT5G57670, AT5G57710, AT5G57720, AT5G57730, AT5G57770, AT5G57785, AT5G57840, AT5G57860, AT5G57887, AT5G57910, AT5G58000, AT5G58005, AT5G58100, AT5G58110, AT5G58120, AT5G58150, AT5G58160, AT5G58300, AT5G58330, AT5G58370, AT5G58375, AT5G58390,
AT5G58410, AT5G58450, AT5G58495, AT5G58530, AT5G58540, AT5G58610, AT5G58680, AT5G58787, AT5G58880, AT5G58900, AT5G58920, AT5G58950, AT5G59000, AT5G59020, AT5G59050, AT5G59055, AT5G59080, AT5G59130, AT5G59230, AT5G59260, AT5G59330, AT5G59350, AT5G59360, AT5G59385, AT5G59390,
AT5G59470, AT5G59540, AT5G59662, AT5G59700, AT5G59732, AT5G59740, AT5G59770, AT5G59790, AT5G59830, AT5G59840, AT5G59940, AT5G59990, AT5G60010, AT5G60080, AT5G60142, AT5G60160, AT5G60260, AT5G60270, AT5G60400, AT5G60430, AT5G60460, AT5G60470, AT5G60520, AT5G60530, AT5G60553,
AT5G60590, AT5G60610, AT5G60630, AT5G60650, AT5G60670, AT5G60680, AT5G60700, AT5G60710, AT5G60730, AT5G60750, AT5G60760, AT5G60820, AT5G60945, AT5G60964, AT5G60966, AT5G61090, AT5G61100, AT5G61120, AT5G61140, AT5G61190, AT5G61290, AT5G61300, AT5G61330, AT5G61412, AT5G61445,
AT5G61490, AT5G61530, AT5G61560, AT5G61570, AT5G61680, AT5G61890, AT5G61970, AT5G61990, AT5G61997, AT5G62030, AT5G62080, AT5G62130, AT5G62140, AT5G62150, AT5G62260, AT5G62290, AT5G62420, AT5G62560, AT5G62576, AT5G62580, AT5G62620, AT5G62623, AT5G62627, AT5G62710, AT5G62750,
AT5G62770, AT5G62800, AT5G62820, AT5G62865, AT5G62890, AT5G62900, AT5G62910, AT5G62950, AT5G62960, AT5G63040, AT5G63060, AT5G63087, AT5G63135, AT5G63180, AT5G63190, AT5G63220, AT5G63230, AT5G63260, AT5G63340, AT5G63410, AT5G63550, AT5G63620, AT5G63630, AT5G63640, AT5G63700,
AT5G63710, AT5G63905, AT5G63930, AT5G63990, AT5G64030, AT5G64100, AT5G64190, AT5G64220, AT5G64250, AT5G64320, AT5G64341, AT5G64342, AT5G64343, AT5G64430, AT5G64550, AT5G64552, AT5G64600, AT5G64650, AT5G64680, AT5G64690, AT5G64710, AT5G64735, AT5G64850, AT5G64855, AT5G64880,
AT5G64950, AT5G65000, AT5G65040, AT5G65130, AT5G65170, AT5G65180, AT5G65207, AT5G65220, AT5G65240, AT5G65250, AT5G65260, AT5G65274, AT5G65300, AT5G65305, AT5G65340, AT5G65370, AT5G65380, AT5G65440, AT5G65445, AT5G65470, AT5G65495, AT5G65500, AT5G65560, AT5G65575, AT5G65590,
AT5G65600, AT5G65660, AT5G65676, AT5G65685, AT5G65687, AT5G65880, AT5G65920, AT5G65925, AT5G65980, AT5G65990, AT5G66050, AT5G66150, AT5G66180, AT5G66220, AT5G66310, AT5G66340, AT5G66370, AT5G66430, AT5G66440, AT5G66455, AT5G66500, AT5G66550, AT5G66560, AT5G66580, AT5G66600,
AT5G66607, AT5G66650, AT5G66710, AT5G66770, AT5G66815, AT5G66817, AT5G66820, AT5G66840, AT5G66930, AT5G66940, AT5G66950, AT5G67000, AT5G67020, AT5G67090, AT5G67120, AT5G67140, AT5G67200, AT5G67265, AT5G67290, AT5G67430, AT5G67460, AT5G67490, AT5G67550, AT5G67630, AT5G67640,
ATARD2, ATATH8, ATAUX2-11, ATB BETA, ATB' DELTA, ATB' GAMMA, ATBETAFRUCT4, ATBFRUCT1, ATBRXL2, ATC, AtCDC48B, ATCHR12, ATCHX1, ATCOAE, ATCRT1, ATCS, ATCSA-1, ATCSLA09, ATCSLC08, ATCTH, ATDOF4.2, ATE1, ATE2F2, ATERDJ2B, ATFP8,
ATG18C, ATG18G, ATGP4, ATH1, ATHB-15, ATHB13, ATHB54, ATHM3, ATHXK4, AtIPCS1, AtIPCS2, ATK1, ATK2, ATK3, ATK4, ATK5, AtkdsA1, ATKRS-1, ATL15, ATL2, ATL3, ATL4, ATL43, ATL4H, ATL5,
ATL63, ATL8, ATL9, AtLEA4-1, ATLIG4, ATLP-1, ATM, ATM1, ATMAK3, ATMAP65-6, ATMND1, ATMPK13, ATMS1, AtMYB103, ATMYC1, ATN, ATN1, ATOEP16-2, ATOZI1, ATP-PRT2, ATPK7, ATPMEPCRD, ATPXG2, ATR, ATR2,
ATRAD17, ATRBP45C, ATRER1A, ATRER1C1, ATRX, ATRZ-1A, ATS1, ATS2, ATS3, AtS40-3, ATSDI1, AtSec20, ATSERAT3;1, ATSK12, ATSMC2, ATSPS4F, ATSUV3, ATTPS6, AtVEX1, ATX1, ATXR6, AUF1, AUG2, AUG4, AUG6,
AUG7, AUL1, AUR1, AUX1, AVA-P1, AVA-P2, AVA-P4, AVP1, AXR1, AZG2, AZI1, B ALPHA, B120, B160, BAC2, BAG1, BAG2, BAM1, BAM2, BAM3, BAM4, BAP2, BARS1, BAS, BAS1,
BAT1, BBD1, BBX12, BBX13, BBX14, BBX15, BBX16, BBX17, BBX18, BBX19, BBX21, BBX28, BBX29, BBX30, BBX31, BBX8, BCA3, BCA6, BCAT-1, BCAT4, BCAT7, BCCP2, BCE2, BCP1, BEE1,
BEE2, BEE3, BEH1, BEH3, BEL1, BEL10, BETA-OHASE 1, BETA-OHASE 2, BETA-TIP, BETA-VPE, BG3, BG5, BGAL1, BGAL10, BGAL12, BGAL14, BGAL2, BGAL3, BGAL4, BGAL5, BGAL9, BGLU1, BGLU15, BGLU16, BGLU17,
BGLU19, BGLU2, BGLU22, BGLU24, BGLU28, BGLU29, BGLU31, BGLU33, BGLU40, BGLU41, BGLU46, BGLU47, BGLU6, BGLU7, BG_PPAP, bHLH071, bHLH093, bHLH104, bHLH121, BHLH32, BHLH92, BI1, BIG, BIGYIN, BIK1,
BIM1, BIP1, BIP2, BKI1, BLH1, BLH11, BLH2, BLH3, BLH4, BLH5, BLH6, BLH7, BLI, BLT, BME3, BMY3, BNQ2, BOA, BOB1, BON1, BON2, BON3, BOP1, BOP2, BOR1,
BOR4, BOU, BPA1, BPC2, BPC3, BPEp, BPM2, BPM3, BPS2, BR6OX2, BRC1, BRCC36B, BRD4, BRG1, BRG2, BRG3, BRH1, BRI1, BRK1, BRL1, BRL2, BRL3, BRS1, BRX, BRX-LIKE3,
BRXL1, BRXL4, BSK1, BSK2, BSK5, BSK6, BSK7, BSK8, BSL1, BSL2, BST1, BSU1, BT2, BT4, BTI2, BTS, BUB3.2, BUBR1, BXL1, BXL2, bZIP16, bZIP19, bZIP2, bZIP23, BZIP27,
bZIP3, bZIP4, bZIP42, bZIP43, bZIP44, bZIP5, bZIP52, BZIP53, bZIP58, bZIP6, BZIP60, BZIP61, bZIP7, bZIP70, BZIP9, BZO1, BZO2H3, BZS1, C/VIF1, C2, C4H, CA1, CA2, CAB2, CAD1,
CAF1, CALS1, CalS7, CAM1, CAM4, CAM5, CAM8, CAMBP25, CAMS1, Cand1, CAND1, Cand7, CAP1, CARA, CARB, CASP3, CASP5, CAT2, CAT4, CAX2, CAX3, CB5-B, CB5-C, CB5-D, CB5-E,
CB5LP, CBF1, CBF4, CBL, CBL10, CBL2, CBR, CBSX5, CBSX6, CCB1, CCB3, CCC1, CCD7, CCD8, CcdA, CCH, CCoAOMT1, CCP1, CCP2, CCP3, CCR2, CCT, CDC20.4, cdc2cAt, CDF1,
CDF2, CDF3, CDKB2;2, CDKC;1, CDKD1;1, CDPK19, CDPK2, CDPK6, CDPK9, CDPMEK, CDS2, CDS4, CDS5, CDT1, CDT1A, CDT1B, CEF, CEL2, CEL3, CEN2, CEP3, CER10, CER3, CER7, CERK1,
CES, CESA5, CESA6, CFM2, CGLD27, CH1, CHB3, CHI, CHIA, CHIL, CHL-CPN10, ChlAKR, CHR17, CHR34, CHR38, CHR4, CHX10, CHX12, CHX18, CHX20, CHX24, CHX3, CHX9, CIB1, CIB22,
CIB5, cICDH, CID10, CID12, CID3, CID4, CID7, CID9, CIL, CINV2, CIP111, CIPK1, CIPK12, CIPK17, CIPK20, CIPK21, CIPK23, CIPK25, CIPK3, CIPK4, CIPK7, CIPK8, CK1, CKA1, CKI1,
ckl12, ckl5, CKL6, ckl7, ckl8, CKS, CKS1, CKX1, CKX3, CKX5, CKX6, CKX7, CLA1, CLC-A, CLC-C, CLC2, CLE1, CLE11, CLE16, CLE17, CLE18, CLE19, CLE2, CLE20, CLE21,
CLE22, CLE25, CLE26, CLE27, CLE4, CLE40, CLE41, CLE42, CLE43, CLE44, CLE45, CLE5, CLE6, CLE7, CLE8, CLE9, CLH2, CLL1, CLL2, CLO4, CLPR1, CLT1, CLT3, CLUB, CM1,
CML11, CML30, CML38, CMPG1, CMPG2, CMT1, CMT2, CNBT1, CNGC1, CNGC12, CNGC14, CNGC15, CNGC18, CNGC8, CNX1, CNX5, CO, COAD, COB, COBL2, COBL7, COI1, COL1, COL2, COL4,
COL5, COL9, COP1, COP9, COPT3, COPT4, COPT6, COR27, COR47, COX15, CP1, CPD, CPI1, CPK1, CPK13, CPK17, CPK18, CPK2, CPK21, CPK24, CPK25, CPK29, CPK30, CPK5, Cpn60beta2,
CPR1, CPSF160, cPT6, cPT9, CR4, CRA1, CRC, CRD1, CRF1, CRF10, CRF11, CRF12, CRF2, CRF3, CRF4, CRK, CRK1, CRK14, CRK18, CRK2, CRK20, CRK24, CRK3, CRK38, CRK39,
CRLK1, CRLK2, CRN, CRR2, CRR3, CRT1, CRT3, CRU3, CRY1, CRY2, CSA1, CSD1, CSD2, CSDP1, CSI1, CSLA01, CSLA02, CSLA03, CSLA10, CSLA11, CSLB06, CSLC04, CSLC5, CSLD2, CSLD6,
CSLE1, CSLG2, CSLG3, CSN5A, CSP3, CSR1, CSTF64, CSTF77, CSY3, CSY5, CTEXP, CTR1, CUC1, CUC2, CUC3, CUL2, CUL4, CVL1, CVP2, CW14, CW9, CWINV2, CXE12, CXE17, CXE20,
CXE5, CXXS2, CYB-1, CYC1BAT, CYCA1;1, CYCA1;2, CYCA2;3, CYCA2;4, CYCA3;1, CYCA3;3, CYCA3;4, CYCB1;4, CYCB2;2, CYCB3;1, CYCD1;1, CYCD3;1, CYCD3;2, CYCD3;3, CYCD4;1, CYCD4;2, CYCD6;1, CYCP3;2, CYCP4;1, CYCT1;1, CYN,
CYP38, CYP5, CYP51G1, CYP702A8, CYP705A1, CYP705A12, CYP705A13, CYP705A21, CYP705A24, CYP705A25, CYP705A3, CYP705A4, CYP705A5, CYP706A1, CYP706A4, CYP706A5, CYP706A6, CYP707A1, CYP707A2, CYP707A3, CYP708A2, CYP709B1, CYP711A1, CYP714A2, CYP715A1,
CYP716A1, CYP71A13, CYP71A15, CYP71A23, CYP71A24, CYP71A25, CYP71A27, CYP71B12, CYP71B18, CYP71B19, CYP71B20, CYP71B21, CYP71B22, CYP71B27, CYP71B30P, CYP71B35, CYP71B36, CYP71B37, CYP71B5, CYP71B7, CYP722A1, CYP724A1, CYP72A14, CYP72A7, CYP72C1,
CYP735A2, CYP76C3, CYP76C5, CYP76C6, CYP77B1, CYP78A5, CYP78A8, CYP78A9, CYP79A3P, CYP79C2, CYP81D11, CYP81D2, CYP81D4, CYP81D5, CYP84A4, CYP86A2, CYP86A4, CYP86A7, CYP86C2, CYP87A2, CYP88A3, CYP89A2, CYP89A5, CYP90D1, CYP91A2,
CYP94C1, CYP94D1, CYP94D2, CYP96A1, CYP96A2, CYP96A9, CYP97A3, CYP97B3, CYP98A9, CYS1, CYSC1, CYT1, CYTC-1, CYTC-2, CZF1, D27, D6PK, D6PKL1, DA1, DABB1, DAC, DAD2, DAF1, DAG1, DAG2,
DAR2, DAR3, DAR6, DAR7, DAU2, DAZ1, DBP1, DCL1, DCL3, DCL4, DCP5-L, DD18, DDF1, ddf2, DDI1, DEAR3, DEG13, DEG14, DEG15, DEG2, DEG6, DEG8, DEK1, DEL1, DEL2,
DELTA-OAT, DELTA-VPE, DER1, DES1, DFB, DFC, DFD, DFL1, DGAT3, DGK2, DGK4, DGK5, DGK6, DGK7, DGL, DGL1, DGR1, DGS1, DHDPS1, DHDPS2, DHS1, DI19, DI21, DIC2, DIM1B,
DIN10, DIN11, DIN2, DIN9, DIR1, DIR6, DJ1A, DJ1F, DL1C, DL3, DME, DML1, DML3, DMP2, DMR6, DMS11, DMT2, DOF2, DOF2.4, DOF4.3, DOF4.5, DOGT1, DOR, DOT2, DOT5,
DPA, DPA4, DPB, DPBF2, DPE1, DPL1, DPMS3, DRB3, DREB26, DREB2A, DREB2B, DRIP1, DRIP2, DRM2, DRNL, DRP3A, DRP5A, DSEL, DTA2, DTA4, DUF 10, DUF2, DUF6, DUF8, DUF9,
DUR, DVL21, DWA3, DWF1, DXPS1, DXPS3, DXR, DYL1, E12A11, E2F3, EB1a, EBF1, EBF2, EBP, EBS, EBS3, EC1.2, ECA1, ECA2, ECA3, ECA4, ECH2, ECHIA, ECIP1, ECS1,
ECT1, ECT11, ECT3, ECT5, ECT8, ECT9, EDA10, EDA11, EDA12, EDA14, EDA18, EDA2, EDA21, EDA24, EDA3, EDA31, EDA32, EDA34, EDA35, EDA40, EDA5, EDA6, EDA9, EDD1, EDF3,
EDS16, EDS5, eEF-1Bb1, EEL, EFE, EFR, EFS, EGL3, EGY1, EHB1, EHD1, EHD2, EICBP.B, EIF2 BETA, EIF4A-2, EIF4A1, EIF4E, eIF6A, EIL3, EIN2, EIN3, EIN4, ELC-Like, ELF3, ELF4-L2
